Organism: Homo sapiens
Source: miEAA, GO Annotations indirect mature

microRNAs (101):
hsa-miR-5587-3p, hsa-miR-3162-3p, hsa-miR-125b-5p, hsa-miR-4779, hsa-miR-7846-3p, hsa-miR-200b-3p, hsa-miR-4429, hsa-miR-5694, hsa-miR-6516-5p, hsa-miR-429, hsa-miR-4707-5p, hsa-miR-3663-5p, hsa-miR-6078, hsa-miR-4521, hsa-miR-320c, hsa-miR-10a-5p, hsa-miR-6738-5p, hsa-miR-100-5p, hsa-miR-3173-3p, hsa-miR-515-5p, hsa-miR-6778-3p, hsa-miR-6862-3p, hsa-miR-6848-3p, hsa-miR-1825, hsa-miR-519d-5p,
hsa-miR-4695-3p, hsa-miR-1304-3p, hsa-miR-550b-3p, hsa-miR-6802-3p, hsa-miR-320a-3p, hsa-miR-6881-5p, hsa-miR-3925-3p, hsa-miR-3613-3p, hsa-miR-6895-3p, hsa-miR-6736-3p, hsa-miR-320d, hsa-miR-371b-3p, hsa-miR-8080, hsa-miR-92a-3p, hsa-miR-652-3p, hsa-miR-877-5p, hsa-miR-6787-3p, hsa-miR-16-5p, hsa-miR-150-5p, hsa-miR-6790-3p, hsa-miR-1224-3p, hsa-miR-3622a-3p, hsa-miR-1297, hsa-miR-874-3p, hsa-miR-4667-3p,
hsa-miR-5695, hsa-miR-8084, hsa-miR-191-5p, hsa-miR-6784-3p, hsa-miR-6086, hsa-miR-660-3p, hsa-miR-6807-5p, hsa-miR-1915-5p, hsa-miR-658, hsa-miR-663b, hsa-miR-9-3p, hsa-miR-4465, hsa-miR-455-3p, hsa-miR-93-5p, hsa-miR-6891-5p, hsa-miR-6890-3p, hsa-miR-5000-5p, hsa-miR-1914-3p, hsa-miR-199a-5p, hsa-miR-340-3p, hsa-miR-4662a-5p, hsa-miR-4428, hsa-miR-4728-3p, hsa-miR-26a-5p, hsa-miR-4290,
hsa-miR-4485-5p, hsa-let-7a-5p, hsa-miR-6827-3p, hsa-miR-6763-3p, hsa-miR-5003-3p, hsa-miR-193b-3p, hsa-miR-6840-3p, hsa-miR-200c-3p, hsa-miR-4691-3p, hsa-miR-615-5p, hsa-miR-1281, hsa-miR-5194, hsa-miR-26b-5p, hsa-miR-377-5p, hsa-miR-3157-5p, hsa-miR-339-3p, hsa-miR-6821-3p, hsa-miR-320b, hsa-miR-4282, hsa-miR-1-3p, hsa-miR-199b-5p, hsa-miR-615-3p, hsa-miR-519e-5p, hsa-miR-3200-3p, hsa-miR-6843-3p,
hsa-miR-4772-3p

microRNA set: regulation of muscle cell differentiation (GO:0051147)
